GO term: purine ribonucleoside monophosphate biosynthetic process
Species: Xenopus laevis
Database: Gene Ontology annotations
Description: The chemical reactions and pathways resulting in the formation of purine ribonucleoside monophosphate, a compound consisting of a purine base linked to a ribose sugar esterified with phosphate on the sugar.
Identifier: GO:0009168
Synonyms: purine ribonucleoside monophosphate anabolism; purine ribonucleoside monophosphate biosynthesis; purine ribonucleoside monophosphate formation; purine ribonucleoside monophosphate synthesis
Parent terms: is a purine nucleoside monophosphate biosynthetic process; is a ribonucleoside monophosphate biosynthetic process; is a purine ribonucleoside monophosphate metabolic process
Child terms with annotated genes: AMP biosynthetic process (6); GMP biosynthetic process (5); IMP biosynthetic process (16)
Aspect: biological process
Evidence codes: IEA electronic annotation

Genes annotated directly: acts upstream of or within, IEA (6):
- ada.S (adenosine deaminase S homeolog)
- adsl.L (adenylosuccinate lyase L homeolog)
- ampd1.L (adenosine monophosphate deaminase 1 L homeolog)
- ampd1.S (adenosine monophosphate deaminase 1 S homeolog)
- ampd2.S (adenosine monophosphate deaminase 2 S homeolog)
- ampd3.S (adenosine monophosphate deaminase 3 S homeolog)

Further genes annotated to more specific terms (21):
hprt1.S, impdh2.S, atic.S, gmps.L, gmps.S, atic.L, aprt.L, gart.L, impdh1.L, paics.L, adss2.L, ppat.L, hprt1.L, paics.S, adk.S, pfas.S, adss1.S, adss1.L, ppat.S, impdh2.L, paics.2.L
